iswi-type complex
Homo sapiens, Harmonizome dataset COMPARTMENTS Curated Protein Localization Evidence Scores

Any nuclear protein complex that contains an ATPase subunit of the imitation switch (ISWI) family. ISWI ATPases are involved in assembling chromatin and in sliding and spacing nucleosomes to regulate transcription of nuclear RNA polymerases I, II, and III and also DNA replication, recombination and repair. (Gene Ontology, GO_0031010)

Set type: cellular component
Association: protein-cellular component associations by integrating evidence from manual literature curation
Measurement: association by literature curation

Genes (10):
- BACC1 (BPTF associated chromatin complex component 1)
- SMARCA5 (SNF2 related chromatin remodeling ATPase 5)
- SMARCA1 (SNF2 related chromatin remodeling ATPase 1)
- RBBP4 (RB binding protein 4, chromatin remodeling factor)
- HMGXB4 (HMG-box containing 4)
- BPTF (bromodomain PHD finger transcription factor)
- CECR2 (CECR2 histone acetyl-lysine reader)
- CHRAC1 (chromatin accessibility complex subunit 1)
- BAZ1A (bromodomain adjacent to zinc finger domain 1A)
- RSF1 (remodeling and spacing factor 1)
